Organism: Xenopus laevis
Source: Gene Ontology annotations
Aspect: biological process
Evidence codes: IEA electronic annotation

Genes annotated directly (1):
- clybl.L (citrate lyase beta like L homeolog): acts upstream of or within, IEA

GO term: regulation of cobalamin catabolic process
Any process that modulates the frequency, rate or extent of cobalamin (vitamin B12) catabolic process.
Identifier: GO:0106064
Parent terms: is a regulation of tetrapyrrole metabolic process
Regulates: regulates cobalamin metabolic process
